Organism: Homo sapiens
Source: DisGeNET, all sources
Class: Pathologic Function

Score 0.3 or more (7):
IGFALS, KISS1, LEPR, KISS1R, CRH, LHB, BSCL2

Score 0.1 to 0.3 (189):
FGFR1, NR0B1, ALDOA, ATM, BRAF, SCARB2, ENTPD1, CLCNKB, COL7A1, CTNS, CTNNB1, CYB5A, CYP11A1, CYP17A1, DCC, DUSP6, EIF2S3, EXT2, FGD1, FGF8, FLII, FSHR, NR5A1, G6PC1, SLC37A4,
GATA1, GATA4, GBA1, GHR, GHSR, GLA, GLI2, GNRH1, GNRHR, HBB, HLA-DQA1, HLA-DQB1, HSD3B2, INSR, SNHG14, ANOS1, LMNA, MAP3K1, MEN1, KMT2A, MMP1, MT-CO1, MT-CO2, MT-CO3, MT-ND1,
MT-ND4, MT-ND5, MT-ND6, MT-TF, MT-TH, MT-TL1, MT-TQ, MT-TS1, MT-TS2, MT-TW, NDN, NDP, NONO, NOTCH2, OCRL, OTX2, PCSK1, PGM1, PHKG2, POMC, POR, POU1F1, PROP1, PTPN11, RAD21,
ROBO1, RPL5, RPL11, RPL15, RPL18, RPL26, RPL27, RPL35A, RPS7, RPS10, RPS15A, RPS17, RPS19, RPS24, RPS26, RPS27, RPS28, RPS29, SALL1, MSMO1, SLC12A3, SMPD1, SNRPN, SOX3, SOX9,
SOX10, SRY, STAT1, VAMP7, TAC3, TACR3, TAF13, TBX3, TGFB1, WFS1, WT1, MKRN3, USP9X, SMC1A, CUL4B, HESX1, FGF17, HERC2, AIP, SMC3, BMP15, TRIP4, HS6ST1, SEMA3E, MKRN3-AS1,
ZMPSTE24, SEMA3A, DEAF1, RAI1, PNPLA6, POLR3A, RPL35, RAB3GAP1, RAB18, IQSEC2, ZFPM2, GPR161, SPIDR, NPAP1, FLRT3, RAB3GAP2, NIPBL, NSMF, PSMC3IP, CDON, GMNN, YARS2, PHF21A, DACT1, WWOX,
ADA2, MAGEL2, IL17RD, RBM28, SETD5, ATAD3A, SLC29A3, CHD7, POLR3B, WDR11, HDAC8, MRPS22, NUP107, DMRT3, ALX4, PROK2, CDH23, POF1B, DCAF17, PUS1, ASXL3, SPRY4, LAS1L, PHF6, PPP1R15B,
LHX4, TSR2, NLRP3, TBC1D20, PROKR2, PWAR1, VPS13B, CCDC141, SNORD115-1, FEZF1, CISD2, UBA6-DT, PWRN1, SNORD116-1

Disease: Delayed Puberty
UMLS: C0034012
